Structure: neuroglioblast
Species: Drosophila melanogaster
Database: Alliance of Genome Resources curated wild-type expression
Description: Precursor cell that gives rise to both neurons and glia (Hartenstein, 2011).
Identifier: FBbt:00005147
Synonyms: neuro-glioblast; NGB
Parent terms: is a neuroblast
Child terms with annotated genes: neuroblast NB2-5 (10); neuroblast NB7-4 (13); neuroblast NB1-3 (3); neuroblast NB3-4 (7); neuroblast NB2-3 (8); neuroblast DPMm1 (1); type I neuroglioblast (22)

Genes expressed here (2):
- eg (eagle): (embryonic stage, RNA in situ) PMID:10588877
- gcm (glial cells missing): (embryonic stage, in situ reporter) PMID:10588877

Further genes annotated to more specific terms (39):
Antp exd abd-A mid ac Kr lbe nerfin-1 H15 jumu hb gcm2 Abd-B hth grh unc-4 unpg toy D klu en svp cas hkb kn
stg HGTX Ubx Dr ey wg mirr tup dpn run acj6 nub exex eya
